# NONHSAG026671

Organism: Homo sapiens
Source: miEAA, NPInter precursor

microRNAs (2):
hsa-mir-206, hsa-mir-122
